Organism: Mus musculus
Source: MSigDB 2026.2.Mm, Mammalian Phenotype Ontology

Members (25):
- Bmncr (bone marrow associated noncoding RNA)
- Mir188 (microRNA 188)
- Snx10 (sorting nexin 10)
- Notum (notum palmitoleoyl-protein carboxylesterase)
- Ebf2 (early B cell factor 2)
- Spon1 (spondin 1, (f-spondin) extracellular matrix protein)
- Gja1 (gap junction protein, alpha 1)
- Tent5a (terminal nucleotidyltransferase 5A)
- Ezh2 (enhancer of zeste 2 polycomb repressive complex 2 subunit)
- Ager (advanced glycosylation end product-specific receptor)
- Lrp4 (low density lipoprotein receptor-related protein 4)
- Notch2 (notch 2)
- Ppib (peptidylprolyl isomerase B)
- Dnmt3a (DNA methyltransferase 3A)
- Clec11a (C-type lectin domain family 11, member a)
- Rab33b (RAB33B, member RAS oncogene family)
- Ibsp (integrin binding sialoprotein)
- Sfrp4 (secreted frizzled-related protein 4)
- Slc24a3 (solute carrier family 24 (sodium/potassium/calcium exchanger), member 3)
- Fgfr3 (fibroblast growth factor receptor 3)
- Tshr (thyroid stimulating hormone receptor)
- Arhgap1 (Rho GTPase activating protein 1)
- Kl (klotho)
- Pls3 (plastin 3 (T-isoform))
- Pax8 (paired box 8)

Set: MP_ABNORMAL_FEMUR_COMPACT_BONE_THICKNESS
reduced or increased width of the superficial layer of compact bone at the midpoint of the femur
Exact source: MP:0013622
